Gene set: regulation of cGMP biosynthetic process (GO:0030826)
Species: Caenorhabditis elegans
Database: WormEnrichr library GO Biological Process GeneRIF
Set type: genes linked to the term through PubMed papers that mention both

Genes (10):
odr-1, lite-1, daf-11, kcc-3, daf-2, gcy-8, mrp-1, hmbx-1, egl-4, hsf-1
